Organism: Saccharomyces cerevisiae S288C
Source: Gene Ontology annotations
Aspect: biological process
Evidence codes: IBA biological aspect of ancestor; IDA direct assay; IEA electronic annotation; ISS sequence or structural similarity

Genes annotated directly (2):
- DED81 (asparagine--tRNA ligase DED81): involved in, IDA PMID:9605503; IEA; IBA
- SLM5 (asparagine--tRNA ligase SLM5): involved in, IDA PMID:9030748; IEA; ISS; IBA

GO term: asparaginyl-tRNA aminoacylation
The process of coupling asparagine to asparaginyl-tRNA, catalyzed by asparaginyl-tRNA synthetase. The asparaginyl-tRNA synthetase is a class-II synthetase. The activated amino acid is transferred to the 3'-OH group of an asparagine-accetping tRNA.
Identifier: GO:0006421
Parent terms: is a tRNA aminoacylation for protein translation
Child terms with annotated genes: mitochondrial asparaginyl-tRNA aminoacylation (1)
